Lipid Transport (GO:0006869)
Homo sapiens, Enrichr library GO Biological Process 2026

Set type: genes annotated to a Gene Ontology biological process
Resource: http://www.geneontology.org/

Genes (130):
RBP7, ABCG5, ABCA10, PITPNM1, SLCO1B1, TTPA, ABCC4, CLN8, SLC51A, ABCC11, GLTPD2, SLCO1B3, CETP, VPS13C, SCARB1, PITPNA, OSBPL2, RBP5, SLCO1B3-SLCO1B7, OSBPL5, SLC10A6, RBP1, FABP6, RBP2, FABP12,
AKR1C1, SLCO2A1, NPC1L1, SLC10A5, LDLR, SLC27A1, SLC10A1, NR1H4, NCOA2, ABCD3, PMP2, PRELID2, PPARD, CEACAM1, NME4, PITPNB, SLC44A1, AKR1C4, ABCA8, CHKA, FABP5, PLTP, ABCA5, ABCA3, PLPPR4,
ABCB11, PRELID3A, FABP7, SLC25A17, LBP, APOA4, MTTP, SPART, MFSD2A, OSBP, APOC3, SLCO1C1, ABCG8, RXRA, SLC44A4, PLEKHA8, SLC51B, FABP3, SLC44A5, ABCA12, ABCA2, SCP2, SLCO1A2, NCOA1, SLC10A4,
SLC5A7, LYN, ABCA4, GM2A, ABCA13, SLC44A3, VPS13A, STARD5, FABP2, PITPNC1, TRIAP1, OSBPL8, GOT2, CRABP1, MFSD2B, ABCC3, DGAT1, PRELID1, ABCA6, TIPE3, FABP1, ABCC2, SOAT2, SPNS2, BLTP1,
ACSL1, TMEM41B, LYPLA1, SLC10A3, VAPA, PCTP, CERT1, CRABP2, VPS13D, SLC10A2, BLTP3B, APOF, CD36, APOE, SLC27A4, FABP4, APOA5, CPTP, CLN3, ABCA9, ESYT1, NPC2, PRELID3B, ATP8B1, SLC27A5,
APOL2, SLC27A3, GLTP, NPC1, SLC44A2
